Phenotype: abnormal brain ependyma motile cilium location or orientation
Species: Mus musculus
Database: Mouse Genome Informatics, Mammalian Phenotype annotations of single-gene genotypes
Description: brain ependyma motile cilia are displaced from the normal position and/or do not orient in a typical pattern
Identifier: MP:0030963
Synonyms: mispositioned brain ependyma motile cilia; mispositioned brain ependymal cilia
Parent terms: is a abnormal brain ependyma motile cilium morphology

Genes whose perturbation gives this phenotype (5):
- Jhy (junctional cadherin complex regulator): Jhy<Tg(Dlk1-lacZ)#aJvs>/Jhy<Tg(Dlk1-lacZ)#aJvs> PMID:23906841
- Pdcd6ip (programmed cell death 6 interacting protein): Pdcd6ip<tm1.2Adz>/Pdcd6ip<tm1.2Adz> PMID:27336173
- Dnaaf2 (dynein, axonemal assembly factor 2): Dnaaf2<tm1.1Mkis>/Dnaaf2<tm1.1Mkis> PMID:23525783
- Ccdc88c (coiled-coil domain containing 88C): Ccdc88c<tm1(KOMP)Mbp>/Ccdc88c<tm1(KOMP)Mbp> PMID:32535020
- Cetn2 (centrin 2): Cetn2<tm1.1Wbae>/Y PMID:24790208
